Organism: Homo sapiens
Source: miEAA, isomiRdb Tissue specific mature

microRNAs (3):
hsa-miR-10a-5p hsa-miR-215-5p hsa-miR-192-5p

microRNA set: ileal mucosa specific
